Organism: Homo sapiens
Source: HumanCyc, ConsensusPathDB

Genes (1):
- APRT (adenine phosphoribosyltransferase)

Pathway: adenine and adenosine salvage I
